Organism: Mus musculus
Source: miEAA, GO Annotations indirect mature

microRNAs (13):
mmu-miR-1195, mmu-miR-1199-5p, mmu-miR-136-5p, mmu-miR-19b-3p, mmu-miR-298-5p, mmu-miR-3089-5p, mmu-miR-30e-5p, mmu-miR-363-5p, mmu-miR-425-5p, mmu-miR-694, mmu-miR-706, mmu-miR-709, mmu-miR-876-5p

microRNA set: tryptophan transport (GO:0015827)
